Parkinson Disease, Familial, Type 1
Homo sapiens, DisGeNET, all sources

UMLS: C3489791
Class: Disease or Syndrome

Score 0.1 to 0.3 (2):
SNCA LRRK2

Score below 0.1, mostly text-mined (44):
CHCHD2 VPS35 TMEM230 MAPK1 DNAJC13 CHCHD10 APOE CRK MAPK14 EIF4G1 EPHB2 GATA2 GSK3B HSPB1 HSPB2 ICAM1 IGFALS LY6E ATXN3 NR4A2 PRKN MAPK8 ATXN2 SNCB SNCG
SOD1 TGFA UCHL1 VEGFA YWHAH AIMP2 BAP1 RAB29 HSPB3 GRAP2 DNM1L AHSA1 RNF19A LRP10 POLDIP2 PDSS2 PINK1 RIC3 LRRK1
